Curated Gene Ontology annotations of one organism
Evidence codes: ISS sequence or structural similarity

cinnamyl-alcohol dehydrogenase activity (molecular function, GO:0045551)
- P31657 (Probable cinnamyl alcohol dehydrogenase): enables, ISS

coniferyl-alcohol dehydrogenase activity (molecular function, GO:0050268)
- P31657: enables, ISS

methionine adenosyltransferase activity (molecular function, GO:0004478)
- METK (S-adenosylmethionine synthase): enables, ISS

Organism: Populus deltoides
